# GO0045410 positive regulation of interleukin 6 biosynthetic process

Organism: Homo sapiens
Source: miEAA, miRWalk GO mature

microRNAs (13):
hsa-miR-124-3p hsa-miR-145-5p hsa-miR-146a-5p hsa-miR-146b-5p hsa-miR-15a-5p hsa-miR-15b-5p hsa-miR-16-5p hsa-miR-204-5p hsa-miR-21-5p hsa-miR-26b-5p hsa-miR-29b-3p hsa-miR-335-5p hsa-miR-409-3p
